# mitotic actomyosin contractile ring assembly actin filament organization

Organism: Aspergillus nidulans FGSC A4
Source: Gene Ontology annotations
Aspect: biological process
Evidence codes: IBA biological aspect of ancestor

Any actin filament organization that is involved in mitotic actomyosin contractile ring assembly.

Genes annotated directly (1):
- ANIA_09463 (putative Ras GTPase activating protein): involved in, IBA

Identifier: GO:1903479
Synonyms: actin filament organisation involved in contractile ring assembly involved in mitotic cytokinesis; actin filament organisation involved in mitotic actomyosin contractile ring assembly; actin filament organization involved in mitotic actomyosin contractile ring assembly
Parent terms: is a mitotic cell cycle process; is a actomyosin contractile ring assembly actin filament organization; part of mitotic actomyosin contractile ring assembly
